MP_IMPAIRED_LONG_TERM_OBJECT_RECOGNITION_MEMORY
Mus musculus, MSigDB 2026.2.Mm, Mammalian Phenotype Ontology

impairment of the long-term memory for objects that is consolidated over hours and days after training

Exact source: MP:0014367

Members (29):
Jade2 Camk2a Slc6a8 Crebbp Mecp2 Kl Agtpbp1 Dipk1c Npy2r Zbtb20 Cry1 Kif4 Pcdh9 Il6 Ywhaz Calhm2 Braf Sorbs2 Ccdc88a Adnp Auts2 Kansl1 Asns Dcaf11 Tafa2
Arc Foxo6 Itm2b Kif17
